# GELDANAMYCIN

Organism: Homo sapiens
Source: Probes & Drugs

Targets (14):
- HSP82: biochemical pActivity 5.64
- KDM6B (lysine demethylase 6B): biochemical pActivity 6.4
- KDM5A (lysine demethylase 5A): biochemical pActivity 6.89
- PF3D7_1443900: biochemical pActivity 6.64
- HSP90AA1 (heat shock protein 90 alpha family class A member 1): inhibitor; biochemical pActivity 7.38; cellular pActivity 7.13
- ABL1 (ABL proto-oncogene 1, non-receptor tyrosine kinase): cellular pActivity 5.65
- BCR (BCR activator of RhoGEF and GTPase): cellular pActivity 5.65
- HSP90B1 (heat shock protein 90 beta family member 1): inhibitor; biochemical pActivity 8.0
- KDM4B (lysine demethylase 4B): biochemical pActivity 6.16
- FBXO3 (F-box protein 3): biochemical pActivity 5.45
- TRAP1 (TNF receptor associated protein 1): biochemical pActivity 6.18
- RORC (RAR related orphan receptor C): biochemical pActivity 5.35
- HSP90AB1 (heat shock protein 90 alpha family class B member 1): biochemical pActivity 7.43; cellular pActivity 6.93
- KDM4C (lysine demethylase 4C): biochemical pActivity 6.16
